polysaccharide metabolic process
Escherichia coli K-12, Gene Ontology annotations

The chemical reactions and pathways involving a polysaccharide, a polymer of many (typically more than 10) monosaccharide residues linked glycosidically.

Identifier: GO:0005976
Synonyms: polysaccharide metabolism
Parent terms: is a carbohydrate metabolic process; is a macromolecule metabolic process
Child terms with annotated genes: polysaccharide biosynthetic process (101); polysaccharide catabolic process (9); glucan metabolic process (20); pectin metabolic process (1); enterobacterial common antigen metabolic process (14)
Aspect: biological process
Evidence codes: IEA electronic annotation

Genes annotated directly (1):
- cpsB (mannose-1-phosphate guanylyltransferase): involved in, IEA

Further genes annotated to more specific terms (108):
lpxK, waaJ, waaQ, yjbG, yjbH, lpxA, glgX, waaZ, glgA, wbbK, wecF, wzxC, wcaC, wcaD, glgC, mepM, malS, wzxE, waaS, waaC, wcaB, opgG, rfbX, waaL, yjbE,
ycfT, rfbA, arnD, mepK, kduI, waaB, nfrB, arnC, rfaD, kdsB, bglX, gmhA, mepH, wzyE, yjbF, wecE, galU, malQ, rfbB, waaA, waaG, eptC, waaY, gmhB, ugd,
arnB, wcaA, kdsC, rffC, galF, glf, lpxP, glgP, wecH, wcaL, waaU, lpxT, wcaE, gutQ, waaP, bcsA, rfbD, rffH, opgE, wcaM, yfdG, wcaF, wcaK, eptA, waaO,
lpxM, malZ, rffM, rffG, kdsA, glgB, kdsD, bcsC, opgB, opgD, mepS, lpxL, arnF, arnE, wzzB, malP, wecC, opgH, arnA, wecA, arnT, waaF, wbbI, wbbJ, wcaI,
yhjR, wecB, yhbX, rfbC, opgC, chbG, hldE, wzzE
